# Ybx1

Organism: Mus musculus
Source: miEAA, miRTarBase mature

microRNAs (10):
- mmu-miR-129-5p
- mmu-miR-149-5p
- mmu-miR-1896
- mmu-miR-3064-5p
- mmu-miR-3085-3p
- mmu-miR-3087-3p
- mmu-miR-3470b
- mmu-miR-465a-5p
- mmu-miR-465b-5p
- mmu-miR-465c-5p
